Organism: Homo sapiens
Source: Harmonizome dataset GeneRIF Biological Term Annotations
Set type: biological term
Association: gene-biological term associations from literature-supported statements describing functions of genes
Measurement: association by literature curation

Genes (30):
BDNF, CDCA8, CHRNA7, CLIC1, F8, GDNF, GHR, GJB2, KCNA5, KCNC1, KCNC2, LGALS13, LGI1, MMP2, MMP9, MTHFR, NEU2, NGF, NTN1, PAX9, RB1, S100A2, SLC4A11, SST, TNFRSF8,
TP53, TPMT, TRPV4, VCAM1, VDR

Gene list: recorded
